Organism: Bos taurus
Source: Gene Ontology annotations
Aspect: molecular function
Evidence codes: IBA biological aspect of ancestor; IDA direct assay; IEA electronic annotation

Genes annotated directly (4):
- NDST1 (N-deacetylase and N-sulfotransferase 1): enables, IEA; IBA
- NDST2 (N-deacetylase and N-sulfotransferase 2): enables, IDA PMID:9712870; IEA; IBA
- NDST3 (N-deacetylase and N-sulfotransferase 3): enables, IEA
- NDST4 (N-deacetylase and N-sulfotransferase 4): enables, IEA; IBA

GO term: heparan sulfate N-sulfotransferase activity
Catalysis of the reaction: 3'-phosphoadenylyl sulfate + alpha-D-glucosaminyl-[heparan sulfate](n) = adenosine 3',5'-bisphosphate + 2 H+ + N-sulfo-alpha-D-glucosaminyl-[heparan sulfate](n).
Identifier: GO:0015016
Synonyms: [heparan sulfate]-glucosamine N-sulfotransferase activity; [heparan sulphate]-glucosamine N-sulphotransferase activity; desulfoheparin sulfotransferase activity; heparin-glucosamine N-sulfotransferase activity; heparitin N-sulfotransferase activity; heparitin N-sulphotransferase activity
Parent terms: is a heparan sulfate sulfotransferase activity
